Organism: Homo sapiens
Source: Enrichr library ChEA 2022
Set type: target genes near binding peaks of a transcription factor in ChIP experiments
Resource: https://maayanlab.cloud/chea3/

Genes (587):
RPL23A, DHX37, PDZK1, FOXK2, BNIP1, SCN7A, ZNF714, GAS1, HSBP1, YWHAH, BTBD3, CAPRIN2, PDHX, HELT, IRF1, RPL38, PCDHGB3, CDC14A, MANEA, RPLP1, KCMF1, NBPF10, PCGF2, ERCC4, NBPF1,
CHCHD7, VLDLR, TRIM72, ABT1, POU4F1, RPS24, HS3ST3B1, POLR1B, MIER3, FBXO33, ERCC1, KLRB1, ARL4D, ELF1, DNAJB1, FIP1L1, CACYBP, DNTTIP2, CLDN18, ITGAV, KCTD9, MEF2C, ASTN2, TBX2, CST7,
NUDT14, BCLAF1, KREMEN2, PRMT2, CROCC, KBTBD7, HFM1, ATPAF1, RPS27L, MIP, RPL34, ZNF429, FOXQ1, UQCRFS1, IGSF22, KLHL18, XRCC6, SERPINB6, CCDC8, CHID1, ECSIT, TSEN2, EHMT2, HMGN1, FXN,
OR4D9, FOXE3, CNN1, CD300E, UBE2I, CDKN2C, ZNF616, MEA1, FABP2, PERP, ZNF790, PPP2R1A, PKIB, ZNF667, PSMB3, HLCS, ZNF680, FXR1, SLC25A32, SIN3A, MAGI3, RAB6A, FBXO5, PENK, NAT14,
PRG2, IL5, TUT1, COPS4, ABCF1, RAX, IQGAP3, GPR151, THOC3, ZNF699, ZNF493, MAP3K6, CCDC85B, CDC73, NUP155, UAP1, YWHAZ, SOX14, RAI1, CD5, NKX2-8, JAK2, TMEM14C, DGKB, ASPHD2,
FBXL12, TBC1D22A, TRIM26, IBTK, RAB26, RDH8, LRRC37A, COL5A3, SP8, MOCOS, CYP7B1, HOXB1, POLR3A, TSPAN7, ZNF396, PRDM1, RPS16, TRAF7, MKRN2, SLC5A7, TTYH2, PEMT, DNAJC19, TP53TG3, ZNF236,
ZBTB20, SH2D6, NLRP10, OXSM, HMX2, MFHAS1, CHN2, FZD2, CKMT1B, SOX9, OXCT2, CDC7, SLC4A7, LANCL1, EED, SLC25A15, SOHLH2, VKORC1L1, SERPINB9, POLR3G, ZNF197, SPC24, MED20, UHMK1, BNC2,
MCM7, ZNF552, NOL6, KIF9, NKX2-5, USP48, UQCRQ, FUT9, ROBO4, ZNF584, TRIM32, KIF23, TRIM73, MPHOSPH10, PRDM14, CSTF3, TCERG1, ERN1, RAB34, SLC39A11, PLAG1, DHX30, BCAT2, ZC3H15, ARHGAP12,
ZNF345, QRSL1, MTRF1L, PAQR4, AMDHD1, ROBO3, TMEM106A, BAIAP2, GCLC, GDAP2, DHX16, POLR2D, LYN, CHST9, ZNF557, CDRT15, GRK4, MBP, CCDC38, ZNF681, GMNN, INTS7, TAGAP, FOXC2, MTX2,
PRCD, ROPN1L, ATP1A1, GAP43, SERF1A, ACVR2B, CLNS1A, NASP, TMEM68, DDX50, ESD, ZNF230, EVX1, NIPA1, ATP6V1G1, PCDHGB1, STAB2, ZNF418, EIF3F, AP3S1, SLCO5A1, GNG2, LDLR, TJP2, RND1,
METTL1, TTYH3, MRPS14, LCORL, SHOX2, CHRM3, DCTD, RAI14, ATAD1, RLN1, GNL1, AKAP13, FLCN, SLC16A6, CBX8, CYGB, KLHDC3, ZNF256, DHRS9, DDX21, PTPDC1, TMEM161B, PHAX, CCT5, BCL7C,
KCNQ3, CD58, ALX4, PROC, UBE2D2, AP4M1, GALR1, ZNF655, ZNF234, ASB7, ANO5, AKAP9, SLC1A5, NR2F2, IWS1, ST8SIA3, STOML2, POP4, AQP3, ZNF471, PPP1R1B, TYW3, GLS2, CDH13, GRAP,
RPS27, KIF20B, OR4D11, ZNF587, HOXD1, KLHL1, RPS5, GINS2, SULT1C3, MYC, ZNF786, G3BP2, COL9A1, TLE1, GBE1, CPS1, ANKMY2, AP2A2, NIPA2, SACK1G, GOSR1, TTLL7, TNPO2, OAS1, ZNF35,
NCAPG, PRPF8, PAK1IP1, PANK1, CDH2, FMNL3, CHMP6, STRN4, CPVL, MID1IP1, SPRYD4, GRPEL2, EOMES, CXCR4, BUB3, CHRNA7, PROP1, WDR3, NRM, CD6, MAP2K2, ZNF675, FASTKD2, NBPF11, RHD,
ADAMTS13, UBE2D4, CBX5, MBD3L2, FCN3, SERBP1, ZNF24, NGLY1, SLC26A6, PLA2G1B, TRH, ZNF184, FGF21, RCL1, ACP1, ZCCHC2, SNRPB, PNPLA7, CCDC27, SF3B5, ALG9, ZIC5, ZMYM6, EXT2, CPLX4,
EBAG9, ZBTB12, HNRNPA1, RPL21, GPATCH8, PYDC1, OGG1, LHX8, ONECUT2, FIBP, BNC1, DAP, MTX3, PGD, MTHFSD, KLC4, AMZ2, SH3GL3, TPRKB, PPP3CA, PCDH9, ZNF226, AFF3, SORBS3, ALDH7A1,
CDS1, INSC, PFDN5, CBX2, FOXD2, KHDRBS1, RPS15A, ASPNAT, ZNF225, ETAA1, NKIRAS1, PCYOX1L, EFR3A, OTUD7A, AQP11, ZNF430, RARB, B3GALT2, MTA2, USO1, LMNB1, AHSA1, MRPL41, DIRAS3, HPS4,
ZNF224, PTBP1, GDF9, ZNF425, TRIM15, PLEKHF2, BLOC1S3, SIX3, RWDD1, TXNIP, FHOD3, ZNF17, OXR1, AKR1A1, ELOVL5, ETV1, ARL6IP1, LAPTM4B, RTN4IP1, PRKAG2, BMP8B, STC2, BZW2, SRPK2, SMARCA2,
MRPL48, BANK1, SCFD2, MTPN, NPM3, DUS3L, MTTP, CTF1, PPP1R13L, MBD2, RLN2, RPL15, HOXA13, LGI2, PLCB4, ZNF343, ROBO1, NKX2-1, CERK, MEIS1, AGTRAP, SUPT5H, OCIAD2, SLC5A1, ZMYM1,
ABCB5, RASL11A, CD160, ZIC2, IPO8, FGF8, NBPF8, THBS4, TNFAIP3, CLDN23, CHCHD5, ZBTB7A, TMCO1, POP5, CCNJ, MDH1B, FMN2, PTEN, GCLM, SLC11A1, CLEC2D, TTF2, CIB2, CLASP1, POLI,
SLC25A4, JAG2, PROK2, NKX6-1, ZNF559, GJA1, RAMP3, TBC1D2B, BYSL, TMSB10, STX11, SMN2, IL12RB2, ATXN2L, PCDH10, SIRT4, ABRA, CDCA2, OAS3, ELF2, CASP8AP2, UCK2, ZNF665, RAB8B, INTU,
CRLF3, CBX4, FOXF2, SIX2, TOP2B, PLTP, TMEM50A, RNF19A, BRI3BP, KCTD18, VASP, CD44, RAB37, FASTKD4, MCEE, CALM1, HTR2A, FAM90A1, MDN1, RPL28, TMBIM6, SPOCD1, FBXW7, DTL, RAB13,
S100B, NEUROD2, TRAPPC6A, PRAMEF9, KBTBD6, GULP1, RYBP, SMAD7, REXO4, HOXB2, ZNF708, TMEM86A, TRIM52, CAPG, WT1, BARX1, TMEM33, STYK1, UBE2F, SCLY, ZNF222, GCAT, DDX23, KIF5B, ZNF705A,
AMZ1, ZNF548, RTN2, WDR53, MTDH, SLC17A6, DOCK2, DDX11, DDX1, MAN2C1, SLC25A31, PTP4A2

Set: MYC 18940864 ChIP-ChIP HL60 Human
Study: PMID:18940864
